# ZNF749 (zinc finger protein 749)

Organism: Homo sapiens
Source: ChEA3 tissue library, pancreas
Content: genes co-expressed with the factor in samples of this tissue

Co-expressed genes (300):
MTLN, COPS9, AKIP1, DDT, POLR2I, NOP10, UQCR11, DYNLL1, MRPL53, ATP5MK, DBI, COX6C, UQCC5, POLR2L, COX6A1, COX5B, IFT25, NDUFC1, DNAJC19, NDUFAB1, PET100, NDUFAF8, EMC6, UQCR10, NDUFS6,
ATP5PF, C19orf53, NDUFB7, LAMTOR2, ELOB, NDUFA11, NDUFB11, CHCHD2, DPY30, ZNF593, TMA7, TIMM8B, BOLA3, SS18L2, ATOX1, TMEM160, GADD45GIP1, UQCRQ, NDUFA7, AURKAIP1, UQCC4, SLIRP, MRPL33, POLR2F, NDUFS5,
COX6B1, RPA3, SF3B5, NAA38, UBL5, TMEM11, ANAPC11, CIAO2A, PIN4, MRPS24, MRPL34, DGUOK, MRPL27, CHCHD1, CWC15, CTD-2510F5.6, NDUFA12, RPP21, NDUFA1, KGD4, NDUFB4, MRPS15, NDUFA3, COX7A2, TXNDC17,
COXFA4, NDUFB2, MRPL52, C1orf50, MRPL14, TRAPPC2B, MRPS7, NDUFA2, NDUFB9, LAGE3, C11orf98, NDUFB8, MRPL32, NHP2, GTF3C6, MRPL21, HINT1, NEDD8, LSM3, LSM10, RNF181, HINT2, NDUFB6, ATP6V1F, SELENOH,
SNRPF, MRPS18C, SMIM26, ATP5MC1, BUD31, NDUFB10, MICOS13, NDUFV2, ATP5MJ, RBX1, COMMD1, ATP5IF1, MRPL54, COX14, DYNLT2B, SNRPG, NDUFS4, PSMB6, UQCRFS1, SERF1B, EMC9, CHCHD6, FMC1, NDUFAF2, FLYWCH2,
CUTA, EXOSC4, NCBP2AS2, MIEN1, SEC61B, CMC1, SRA1, MRPL40, CKLF, COX17, SEC61G, TEN1, NDUFB3, MRPS11, COX7B, POP7, COX5A, TIMM13, TXNL4A, HIKESHI, MZT2B, DNPH1, MRPL18, ZNF576, MRPL43,
PPCS, PSENEN, TRAPPC2L, TSTD3P, TMEM205, ROMO1, TOMM5, B9D1, COMMD2, NDUFA8, RANGRF, DYNLT1, RPL26L1, MRPS28, TMEM14B, TIMM10, PTPMT1, COA4, PTRH1, HPF1, MCTS1, C12orf57, LSM5, LSM7, MRPL28,
UXT, SERF2, GTF2A2, DPM3, MEA1, SWI5, SIVA1, KRTCAP2, PDCD5, COX8A, PFDN2, LAMTOR4, EXOSC1, APOO, BLVRA, MRPL55, TZMP1, MICOS10, TOMM6, LIN7B, SEM1, BBLN, SRP19, MRPL57, ATP5MG,
B9D2, CHCHD5, NDUFAF3, NDUFC2, EXOSC3, MED31, SETD9, MED10, MRPL47, ISCA2, PTS, GAL, SNAPIN, NAXE, MRPL20, POLR2G, PLGRKT, POMP, NXT1, SCAND1, MRPL22, MRPL51, TBCB, SNRPD2, SARNP,
CENPS, MRPL46, LAMTOR5, ORMDL2, FDX2, PSMA7, HDDC2, ACYP1, MRPL17, RPP25L, CCDC167, DCTN3, COA3, MAD2L1BP, CYB561D2, SUMO1, IMMP1L, TPRKB, IFI27L2, RABIF, PRDX5, GSTO1, TOMM22, TMEM35B, POLR2K,
BOLA2B, METTL23, WDR83OS, TRMT112, MRPL13, HSPE1, FKBP3, TMEM191A, SELENOM, XTBD1, MDP1, PTRHD1, MIF, PARK7, MALSU1, C8orf76, MRPS21, HACD1, SDF2L1, NDUFS8, ATP5MF, COMMD5, C19orf73, TMEM256, FAM162A,
LSM1, ATPAF2, FXYD2, NDUFS3, HIGD2A, VPS29, POLR2J, SPIN2B, NICOL1, RNF7, COX4I1, UQCRH, TEX30, PSMG2, YIF1A, TMEM14C, TMEM70, HSD17B10, GTPBP8, CETN3, NOL7, NFU1, DMAC1, ANKRD39, MED11
